Organism: Homo sapiens
Source: Rat Genome Database disease ontology annotations
Evidence codes: IAGP association of genotype and phenotype

Genes annotated directly (1):
- PKD1L2 (polycystin 1 like 2 (gene/pseudogene)): IAGP from ClinVar PMID:25741868

Disease: otosclerosis 4
An otosclerosis that has material basis in the locus associated with otosclerosis-4 gene (OTSC4) on loci chromosome 16q.
Identifier: DOID:0060923
Synonyms: OTSC4
Parent terms: is a otosclerosis
